# rocuronium

Organism: Homo sapiens
Source: Harmonizome dataset CTD Gene-Chemical Interactions
Set type: chemical
Association: gene-chemical associations by manual literature curation
Measurement: association by literature curation

A 5alpha-androstane compound having 3alpha-hydroxy-, 17beta-acetoxy-, 2beta-morpholino- and 16beta-N-allyllyrrolidinium substituents. (Chemical Entities of Biological Interest Ontology, CHEBI_8884)

Genes (10):
CHRM1 CHRM2 CHRM3 CHRM4 CHRM5 CHRNA3 CHRNA4 CHRNA7 CHRNB2 CHRNB4

Link: http://ctdbase.org/detail.go?type=chem&acc=C061870
